GOBP_TRANSPORT_ALONG_MICROTUBULE
Mus musculus, MSigDB 2026.2.Mm, GO biological process

transport along microtubule

Exact source: GO:0010970

Members (203):
Arl3, Ift172, Stau2, Kifc2, Wasf1, Ift88, Cluap1, Bloc1s3, Klc3, Ift140, Lca5, Tulp3, Rhot2, Fez1, Kif21a, Sybu, Hspb1, Trak1, Wdr19, Caly, Dync2li1, Cttn, Atg5, Uchl1, Bloc1s4,
Ift57, Bbs12, Rpgr, Prkcz, Kif16b, Map2, Ap3b2, Rab17, Borcs5, Kifap3, Klc2, Armcx2, Syne2, Ift20, Kif17, Spg11, Bbs1, App, Kif1b, Ift70b, Ift81, Borcs7, Kif13b, Armc10, Kif28,
Rabgef1, Spag17, Ift52, Ap3m1, Hif1a, Rufy4, Armcx1, Kif13a, Kifbp, Grk2, Map2k1, Ift27, Dynll1, Hsbp1, Kif5a, Mapk8ip3, Rasgrp1, Rab21, Neto1, Bicd1, Nde1, Pcm1, Kif21b, Myo5a, Map1a,
Bloc1s6, Ap3b1, Mreg, Wdr35, Dync2i2, Arhgap21, Ift70a2, Tmem108, Mecp2, Klc4, Nefm, Bloc1s2, Ttc21b, Hnrnpu, Hps1, Lamp1, Armcx6, Ift70a1, Ift122, Dync1h1, Spg7, Daw1, Wdpcp, Borcs8, Arrb1,
Bicd2, Actr1a, Cln3, Map1b, Agbl4, Cilk1, Actr10, Nefl, Fuz, Ank3, Nefh, Mapt, Pura, Dst, Rab27b, Trim58, Flot2, Kifc1, Kif5b, Agtpbp1, Dync1i1, Pex14, Lca5l, Stk11, Mak,
Tmem230, Actr1b, Arl8b, Borcs6, Bicdl2, Cnih2, Bsn, Sfpq, Kif2a, Ssna1, Dync1i2, Sun1, Ap3m2, Fyco1, Ift46, Camsap3, Ift43, Madd, Nme7, Pafah1b1, Cep131, Kif1a, Dctn2, Armcx3, Mgarp,
Dync2i1, Tmem201, Atg16l1, Traf3ip1, Ssx2ip, Spast, Dtnbp1, Kif3b, Rab1a, Hap1, Ift56, Ift25, Ift74, Sun2, Kif1c, Ttc21a, Trak2, Ndel1, Tub, Trim46, Ubb, Tuba1a, Dynlt2b, Map6, Htt,
Ap3d1, Intu, Septin9, Bloc1s1, Cdc42, Snapin, Hspa8, Ift80, Kxd1, Rhot1, Klc1, Terf2, Rufy3, Hdac6, Ift22, Dync2h1, Bicdl1, Kif5c, Clip3, Ap3s2, Dlg2, Copg1, Stau1, Kif3a, Bloc1s5,
Ap3s1, Arl8a, Sod1
